# pathogenic escherichia coli infection ehec

Organism: Homo sapiens
Source: Harmonizome dataset KEGG Pathways
Set type: pathway
Association: protein-pathway associations from curated pathways
Measurement: association by literature curation

Genes (48):
YWHAZ NUCLEOLIN PRKCA RHOA TUBB CDC42 TLR4 TUBB1 YWHAQ CTNNB1 ITGB1 TUBB6 LY96 ROCK2 TUBA4A NCK2 TUBB3 OCLN TUBA3D CDH1 TUBA1C ARPC5 TUBB2A CD14 ARHGEF2
ACTB WASL TUBB2B EZR ACTG1 CLDN1 KRT18 ABL1 CTTN WAS ROCK1 TUBA3E TUBA3C TUBA8 NCK1 TLR5 ARPC5L TUBAL3 HCLS1 TUBB8 TUBA1A FYN TUBA1B
